# proteasomal ubiquitin-independent protein catabolic process

Organism: Danio rerio
Source: Gene Ontology annotations
Aspect: biological process
Evidence codes: IBA biological aspect of ancestor

The chemical reactions and pathways resulting in the breakdown of a protein or peptide by hydrolysis of its peptide bonds that is mediated by the proteasome but do not involve ubiquitin.

Genes annotated directly (1):
- enc1 (ectodermal-neural cortex 1): involved in, IBA

Identifier: GO:0010499
Parent terms: is a proteasomal protein catabolic process
